Organism: Homo sapiens
Source: Enrichr library DisGeNET
Set type: genes associated with a disease
Resource: https://www.disgenet.org

Genes (13):
DYRK1A, FOXE1, GLI3, JAG1, NKX2-1, NKX2-5, NTN1, PAX8, PAX8-AS1, SLC26A4, TSHR, TTF1, TTF2

Set: Thyroid Dysgenesis
